Transcription factor: HDGFL3 (HDGF like 3) (part 2 of 2)
Species: Homo sapiens
Database: TFLink, small- and large-scale evidence

Targets, continued:
MLLT1, MLLT10, MLLT11, MLLT3, MLLT6, MLNR, MLST8, MLXIP, MLXIPL, MMD, MME, MMP11, MMP14, MMP15, MMP16, MMP17, MMP23B, MMP24OS, MMRN2, MMS19, MMS22L, MN1, MNAT1, MND1, MNT,
MNX1, MOB2, MOB3A, MOB3C, MOB4, MOCOS, MOCS1, MOG, MOGS, MORC2, MORC3, MORF4L1, MORF4L2, MORN1, MORN3, MOSPD1, MOSPD3, MOV10, MOV10L1, MPC1, MPC2, MPDU1, MPG, MPHOSPH10, MPHOSPH9,
MPND, MPO, MPP1, MPPED1, MPPED2, MPRIP, MPST, MPV17L, MPZL1, MRAP, MRC2, MREG, MRFAP1, MRLN, MRM2, MRNIP, MROH1, MROH6, MROH8, MRPL1, MRPL11, MRPL13, MRPL16, MRPL17, MRPL18,
MRPL20, MRPL21, MRPL22, MRPL34, MRPL37, MRPL38, MRPL39, MRPL4, MRPL40, MRPL52, MRPL53, MRPL55, MRPL58, MRPS11, MRPS14, MRPS15, MRPS16, MRPS2, MRPS22, MRPS30, MRPS31, MRPS34, MRPS6, MSANTD1, MSH2,
MSH5, MSI1, MSI2, MSL1, MSLN, MSMO1, MSMP, MSRB1, MSRB3, MST1, MSTO1, MSX2, MTA1, MTA2, MTA3, MTBP, MTCH1, MTCL1, MTCL2, MTCP1, MTDH, MTERF4, MTF2, MTFP1, MTG1,
MTG2, MTHFD1, MTHFD1L, MTHFR, MTIF2, MTMR12, MTMR14, MTMR3, MTMR4, MTO1, MTR, MTREX, MTRFR, MTRR, MTSS2, MTUS2, MVB12A, MVB12B, MVD, MXD3, MXD4, MXI1, MXRA7, MXRA8, MYBBP1A,
MYBL1, MYBL2, MYCBP2, MYCBPAP, MYCL, MYDGF, MYG1, MYH10, MYH11, MYH14, MYH3, MYH6, MYH7B, MYH9, MYL11, MYL12B, MYL3, MYL9, MYLK, MYMX, MYO15A, MYO15B, MYO18A, MYO19, MYO1C,
MYO1D, MYO1F, MYO7A, MYO9A, MYO9B, MYOCD, MYOD1, MYOM1, MYORG, MYOZ3, MYRF, MYSM1, MZF1, MZT2A, N4BP2, NAA10, NAA25, NAA35, NAA38, NAA40, NAA80, NAAA, NAB1, NAB2, NABP2,
NACA, NACC1, NACC2, NADK, NADK2, NADSYN1, NAGK, NAGLU, NAGS, NAIF1, NAMPT, NANOS1, NANP, NANS, NAP1L4, NAPA, NAPRT, NAPSA, NARF, NAT14, NAV1, NAV2, NBEAL2, NBL1, NBPF1,
NBPF15, NBPF20, NCAPD2, NCAPD3, NCAPG2, NCAPH2, NCBP2L, NCBP3, NCCRP1, NCK2, NCKAP5, NCKIPSD, NCLN, NCOA1, NCOA6, NCOA7, NCOR1, NCOR2, NDC80, NDE1, NDEL1, NDNF, NDRG2, NDRG3, NDRG4,
NDST1, NDST2, NDUFA11, NDUFA13, NDUFA3, NDUFA7, NDUFAB1, NDUFAF3, NDUFAF6, NDUFAF8, NDUFB10, NDUFB2, NDUFB5, NDUFB8, NDUFB9, NDUFS2, NDUFS3, NDUFS7, NDUFS8, NDUFV1, NDUFV3, NEBL, NECAB2, NECAB3, NECAP2,
NECTIN1, NECTIN2, NECTIN3, NEDD4, NEDD4L, NEDD9, NEIL1, NEK4, NEK9, NELFA, NELFB, NELFCD, NELL2, NEMF, NENF, NEU1, NEU4, NEURL1, NEURL2, NEURL3, NEURL4, NEXN, NF2, NFATC2IP, NFATC3,
NFATC4, NFE2, NFE2L1, NFE2L2, NFE2L3, NFIA, NFIC, NFKB2, NFKBIB, NFKBIE, NFRKB, NFS1, NFU1, NFX1, NGB, NGEF, NGFR, NGLY1, NHERF1, NHERF2, NHLRC2, NHP2, NHSL1, NHSL3, NID1,
NIF3L1, NIFK, NIN, NISCH, NIT1, NIT2, NKAIN1, NKAIN2, NKAIN4, NKIRAS1, NKPD1, NKX6-1, NKX6-2, NLE1, NLGN1, NLGN2, NLN, NLRC4, NLRC5, NLRP1, NLRP4, NLRX1, NMD3, NME2, NME3,
NMNAT1, NMRAL1, NMRK1, NMRK2, NMT1, NMT2, NMU, NOB1, NOC2L, NOC4L, NOCT, NODAL, NOG, NOL10, NOL11, NOL12, NOL3, NOL4, NOL4L, NOL6, NOM1, NOP14, NOP16, NOP2, NOP53,
NOP58, NOS1AP, NOS3, NOSIP, NOTCH1, NOTCH3, NOTUM, NOXA1, NPAS2, NPAT, NPB, NPC1, NPDC1, NPEPL1, NPEPPS, NPFFR1, NPHP3, NPHP4, NPHS2, NPIPB2, NPLOC4, NPM1, NPTX1, NPTXR, NR1D2,
NR1H2, NR1H3, NR1I3, NR2C1, NR2C2, NR2E1, NR2E3, NR2F6, NR4A1, NR4A2, NRBP1, NRBP2, NRCAM, NRDC, NRDE2, NRG4, NRIP1, NRK, NRL, NRN1L, NRP1, NRP2, NRXN2, NSD1, NSD2,
NSD3, NSL1, NSMAF, NSMCE4A, NSMF, NSUN2, NSUN4, NSUN6, NT5C, NT5C2, NT5C3B, NT5DC1, NT5DC2, NTAN1, NTHL1, NTN4, NTNG1, NTNG2, NTRK2, NTSR1, NUAK2, NUB1, NUBP2, NUCB1, NUCB2,
NUCLEOLIN, NUDCD3, NUDT1, NUDT10, NUDT14, NUDT17, NUDT19, NUDT22, NUFIP1, NUMA1, NUMB, NUP155, NUP160, NUP188, NUP205, NUP210, NUP210L, NUP214, NUP43, NUP50, NUP54, NUP85, NUP88, NUP93, NUP98,
NUSAP1, NUTF2, NVL, NXF1, NXN, NXNL1, NXPH3, NXT1, NYAP1, NYX, OARD1, OAT, OAZ1, OAZ3, OBSCN, OBSCN-AS1, OBSL1, OCC1, OCEL1, OCRL, ODC1, ODF2, ODF2L, ODF4, ODR4,
OGA, OGFOD3, OGFR, OGG1, OGT, OLFM1, OLFM2, OLFML2A, OLFML2B, OLIG1, OLIG2, OPLAH, OPN3, OPRL1, OR2V1, ORAI2, OSBP2, OSBPL1A, OSBPL2, OSBPL3, OSBPL5, OSBPL7, OSBPL9, OSCP1, OSER1,
OSGEP, OSGIN2, OSTF1, OSTM1, OTOP2, OTOP3, OTUB1, OTUD1, OTUD3, OTULIN, OTULINL, OVOL1, OXA1L, OXLD1, P2RX1, P2RX5, P2RX6, P2RY11, P2RY2, P3H3, P3H4, P4HA2, P4HB, P4HTM, PAAF1,
PABIR2, PABPC1, PABPC1L, PABPC4, PACC1, PACRG, PACS1, PACS2, PACSIN1, PACSIN3, PADI3, PAEP, PAF1, PAFAH1B1, PAFAH2, PAIP1, PAIP2, PAK1IP1, PAK3, PAK4, PAK6, PALD1, PALLD, PALM, PALM2AKAP2,
PALM3, PAM16, PAN2, PAN3, PANK4, PANO1, PANX1, PAOX, PAPOLA, PAPOLG, PAQR4, PAQR6, PAQR9, PARD3B, PARD6A, PARD6B, PARG, PARP10, PARP12, PARP16, PARP2, PARP3, PARP6, PARP9, PARS2,
PASK, PATJ, PATZ1, PAWR, PAX2, PAX6, PAXIP1, PAXX, PBX1, PBX3, PC, PCBP2, PCBP3, PCBP4, PCDH1, PCDH19, PCDH7, PCDH9, PCGF2, PCGF3, PCGF5, PCGF6, PCID2, PCK2, PCMT1,
PCMTD2, PCNA, PCNT, PCNX1, PCNX2, PCNX3, PCOLCE2, PCSK4, PCSK6, PCSK7, PCSK9, PCTP, PCYOX1L, PCYT2, PDAP1, PDCD11, PDCD2, PDCD5, PDE10A, PDE12, PDE2A, PDE3B, PDE4C, PDE4D, PDE5A,
PDE6B, PDE6D, PDE8A, PDE8B, PDE9A, PDF, PDGFA, PDGFB, PDGFC, PDGFRA, PDGFRB, PDHA1, PDHB, PDHX, PDIA2, PDIA4, PDK2, PDK3, PDLIM1, PDLIM5, PDLIM7, PDP1, PDP2, PDPR, PDXDC1,
PDXK, PDXP, PDZD2, PDZD4, PDZD7, PDZD8, PEAK1, PEAR1, PEBP1, PECAM1, PEF1, PELI1, PELP1, PEPD, PER1, PER3, PES1, PET117, PEX1, PEX10, PEX11A, PEX11B, PEX26, PEX3, PFAS,
PFDN2, PFDN5, PFKFB3, PFKFB4, PFKL, PFKP, PFN1, PFN3, PGAM1, PGAP2, PGAP6, PGBD5, PGD, PGF, PGGHG, PGK1, PGLS, PGM1, PGM3, PGP, PGPEP1L, PGS1, PHACTR2, PHACTR3, PHAX,
PHC2, PHC3, PHETA1, PHF1, PHF10, PHF11, PHF12, PHF13, PHF20, PHF21B, PHF23, PHF7, PHKA1, PHKG2, PHLDA3, PHLDB1, PHLDB2, PHLPP2, PHOSPHO1, PHRF1, PHTF1, PHYH, PHYHD1, PHYKPL, PI16,
PI4KA, PI4KB, PIAS3, PIAS4, PICK1, PIDD1, PIERCE1, PIEZO1, PIEZO2, PIF1, PIGL, PIGP, PIGQ, PIGS, PIGX, PIH1D1, PIK3C2B, PIK3CA, PIK3CB, PIK3R2, PIK3R5, PIKFYVE, PILRB, PIM1, PIM3,
PIMREG, PIN1, PINK1, PINLYP, PIP4K2A, PIP4K2C, PIP5K1A, PIP5K1B, PIP5K1C, PIP5KL1, PISD, PITHD1, PITPNA, PITPNB, PITPNC1, PITPNM1, PITPNM3, PITRM1, PITX1, PIWIL3, PIWIL4, PJVK, PKD1, PKDCC, PKDREJ,
PKLR, PKM, PKMYT1, PKN1, PKN2, PKN3, PKNOX1, PKP1, PKP4, PLA2G15, PLA2G6, PLAC8, PLAGL1, PLAT, PLAU, PLAUR, PLCB1, PLCB2, PLCB3, PLCD1, PLCD3, PLCD4, PLCG1, PLCG2, PLCH2,
PLCXD1, PLD2, PLD3, PLD4, PLD6, PLEC, PLEKHA1, PLEKHA3, PLEKHA4, PLEKHA6, PLEKHA8, PLEKHF2, PLEKHG2, PLEKHG3, PLEKHG4, PLEKHG5, PLEKHG6, PLEKHH1, PLEKHJ1, PLEKHM1, PLEKHM2, PLEKHN1, PLEKHO1, PLIN2, PLIN3,
PLK1, PLK3, PLK5, PLOD3, PLPBP, PLPP3, PLPP5, PLPPR2, PLS3, PLSCR3, PLSCR4, PLXDC1, PLXDC2, PLXNA1, PLXNA2, PLXNA3, PLXNB1, PLXNB2, PLXNB3, PLXND1, PML, PMM1, PMPCA, PNCK, PNKP,
PNLDC1, PNLIPRP2, PNMA8B, PNN, PNP, PNPLA2, PNPLA6, PNPLA7, PNPO, PNPT1, PODNL1, POFUT2, POGLUT3, POGZ, POLA2, POLB, POLD1, POLD3, POLE, POLE4, POLG, POLH, POLK, POLN, POLR1A,
POLR1C, POLR1E, POLR2A, POLR2E, POLR2G, POLR2H, POLR2J3, POLR2L, POLR3A, POLR3C, POLR3E, POLR3G, POLRMT, POM121, POM121C, POMGNT1, POMT1, POMT2, POP1, POP5, POR, PORCN, POTEH, POU2F3, POU3F1,
POU3F3, POU4F1, PPA1, PPA2, PPAN, PPARA, PPARD, PPARGC1B, PPAT, PPEF2, PPFIA1, PPFIA3, PPFIA4, PPHLN1, PPIE, PPIF, PPIG, PPIL1, PPIL2, PPM1A, PPM1E, PPM1F, PPM1G, PPM1H, PPM1M,
PPM1N, PPOX, PPP1CA, PPP1CC, PPP1R12A, PPP1R12B, PPP1R12C, PPP1R13B, PPP1R13L, PPP1R14A, PPP1R16A, PPP1R1A, PPP1R1B, PPP1R21, PPP1R26, PPP1R35, PPP1R36, PPP1R37, PPP1R3A, PPP1R3B, PPP1R3E, PPP1R3F, PPP1R7, PPP1R8, PPP1R9B,
PPP2R2C, PPP2R2D, PPP2R3B, PPP2R3C, PPP2R5A, PPP2R5C, PPP2R5D, PPP3CA, PPP4R2, PPP4R3A, PPP4R4, PPP5D1P, PPP6R1, PPP6R2, PPRC1, PPT2, PPTC7, PPWD1, PPY, PRAM1, PRAP1, PRC1, PRCC, PRCD, PRDM12,
PRDM15, PRDM16, PRDX1, PRDX2, PRDX3, PRELID1, PRELID3A, PREX2, PRICKLE1, PRICKLE3, PRIMA1, PRKAA2, PRKACA, PRKAG2, PRKAR1A, PRKCA, PRKCD, PRKCE, PRKCH, PRKCSH, PRKCZ, PRKD1, PRKD2, PRKD3, PRKDC,
PRKN, PRKRA, PRMT1, PRMT2IP, PRMT3, PRMT5, PRMT6, PRMT7, PRNP, PROCA1, PROKR1, PROS1, PROSER3, PROX2, PRP4K, PRPF19, PRPF3, PRPF40B, PRPF6, PRPF8, PRPH, PRPS1, PRPSAP1, PRPSAP2, PRR11,
PRR12, PRR14, PRR15, PRR18, PRR19, PRR22, PRR23B, PRR36, PRR5, PRR5-ARHGAP8, PRR5L, PRRC1, PRRC2A, PRRC2B, PRRC2C, PRRG4, PRRT2, PRRX2, PRSS21, PRSS27, PRSS33, PRSS36, PRSS56, PRTN3, PRXL2B,
PSD, PSEN1, PSEN2, PSMA1, PSMA2, PSMA3, PSMA4, PSMA6, PSMA7, PSMB3, PSMB4, PSMB6, PSMB9, PSMC2, PSMC3, PSMD11, PSMD2, PSMD4, PSMD7, PSME1, PSME3IP1, PSME4, PSMF1, PSORS1C1, PSPN,
PSRC1, PSTPIP1, PTBP1, PTCD1, PTCD3, PTCH1, PTCH2, PTCRA, PTDSS2, PTEN, PTGDS, PTGES2, PTGES3L, PTGFR, PTGR2, PTH1R, PTH2, PTK2, PTK7, PTMA, PTOV1, PTP4A1, PTP4A2, PTPA, PTPMT1,
PTPN11, PTPN18, PTPN23, PTPN7, PTPRC, PTPRCAP, PTPRF, PTPRJ, PTPRN2, PTPRS, PTPRU, PTRH1, PTTG1IP, PUF60, PUM1, PURA, PUSL1, PVALEF, PVR, PWWP2B, PWWP3A, PXDC1, PXDN, PXK, PXMP2,
PXN, PXT1, PXYLP1, PYCARD, PYCR1, PYCR2, PYCR3, PYDC1, PYGB, PYGL, PYGM, PYGO2, PYROXD1, PYY, QARS1, QKI, QPCT, QPRT, QRICH1, QRICH2, QSER1, QSOX1, QSOX2, QTGAL, QTMAN,
R3HDM1, R3HDM2, R3HDM4, RAB10, RAB11A, RAB11FIP1, RAB11FIP4, RAB11FIP5, RAB15, RAB1B, RAB22A, RAB26, RAB2A, RAB30, RAB34, RAB37, RAB3A, RAB3GAP2, RAB3IL1, RAB40B, RAB40C, RAB42, RAB43, RAB5C, RAB5IF,
RAB7A, RAB8A, RAB9B, RABAC1, RABEP1, RABEP2, RABGAP1L, RABGEF1, RABGGTB, RABL6, RAC1, RACGAP1, RACK1, RAD17, RAD23A, RAD23B, RAD51AP1, RAD52, RAD54B, RAD54L2, RAD9A, RAD9B, RADIL, RAI1, RAI14,
RALGAPA2, RALGDS, RALGPS1, RALGPS2, RALY, RANBP1, RANBP3, RANGAP1, RAP1B, RAP1GAP, RAP1GAP2, RAP2C, RAPGEF1, RAPGEF3, RAPGEF4, RAPGEFL1, RAPSN, RARG, RARRES1, RARS1, RASA4, RASAL2, RASD1, RASD2, RASGEF1A,
RASGRP2, RASIP1, RASL10A, RASL11A, RASL12, RASSF1, RASSF10, RASSF5, RASSF7, RAVER2, RAX2, RB1, RBAK, RBBP4, RBBP6, RBBP7, RBBP8, RBBP8NL, RBFOX2, RBFOX3, RBM12, RBM14, RBM15, RBM20, RBM22,
RBM23, RBM24, RBM25, RBM26, RBM28, RBM33, RBM38, RBM39, RBM44, RBM47, RBM4B, RBM5, RBM6, RBMS2, RBMS3, RBMX2, RBP4, RBP7, RBPJL, RBSN, RBX1, RC3H2, RCAN1, RCAN3, RCC1,
RCC1L, RCCD1, RCN2, RCN3, RCOR1, RCOR2, RCOR3, RCSD1, RDH10, RDH13, RDX, RECQL4, RECQL5, REEP5, REEP6, REL, RELA, RELB, RELT, REN, RENBP, REPIN1, REPS1, RER1, RERE,
RET, RETREG1, RETREG2, RETREG3, RETSAT, REV1, REX1BD, REXO1, REXO2, REXO5, RFC5, RFFL, RFK, RFLNA, RFNG, RFPL2, RFTN1, RFX1, RFX3, RFXANK, RGL3, RGMA, RGS10, RGS11, RGS12,
RGS14, RGS16, RGS17, RGS19, RGS2, RGS20, RGS3, RGS7, RGS9, RGS9BP, RGSL1, RHBDD2, RHBDD3, RHBDF1, RHBDF2, RHBDL1, RHBG, RHCE, RHOBTB3, RHOC, RHOQ, RHOT1, RHOT2, RHPN1, RHPN2,
RIC8B, RICTOR, RIF1, RILP, RIMS2, RIN1, RIN3, RING1, RIOK1, RIOK3, RIPK1, RIPOR1, RIPOR3, RITA1, RMC1, RMDN3, RMI2, RMND5B, RNASE11, RNASEH1, RNASEH2C, RNASEK, RNASEK-C17orf49, RNASET2, RND2,
RNF10, RNF103, RNF113B, RNF115, RNF123, RNF126, RNF130, RNF135, RNF138, RNF151, RNF157, RNF166, RNF167, RNF170, RNF187, RNF19A, RNF19B, RNF207, RNF212, RNF212B, RNF213, RNF215, RNF216, RNF217, RNF220,
RNF227, RNF24, RNF26, RNF31, RNF32, RNF38, RNF4, RNF40, RNF41, RNF44, RNH1, RNPEP, RNPEPL1, RNPS1, RO60, ROBO3, ROGDI, ROM1, ROR1, ROR2, RORC, RPA1, RPA4, RPAP1, RPAP3,
RPEL1, RPF2, RPGR, RPGRIP1, RPH3AL, RPL10A, RPL13, RPL19, RPL22, RPL26, RPL26L1, RPL27A, RPL3, RPL30, RPL35, RPL36, RPL39, RPL3L, RPL4, RPL7, RPL7A, RPL7L1, RPL8, RPLP0, RPLP1,
RPLP2, RPN1, RPN2, RPRD1B, RPS13, RPS14, RPS15A, RPS17, RPS2, RPS21, RPS25, RPS27A, RPS29, RPS4X, RPS5, RPS6KA1, RPS6KA5, RPS6KB1, RPS6KB2, RPS6KC1, RPS6KL1, RPS8, RPSA, RPTOR, RPUSD1,
RPUSD3, RRAGD, RREB1, RRM1, RRM2B, RRP1, RRP12, RRP1B, RRP36, RRP7A, RS1, RSAD1, RSAD2, RSBN1L, RSPH1, RSPH14, RSPH3, RSPH6A, RSPO1, RSPO3, RSPRY1, RSRC2, RSRP1, RTEL1, RTEL1-TNFRSF6B,
RTF1, RTKN, RTKN2, RTL10, RTL5, RTL6, RTN2, RTN4, RTN4R, RTN4RL2, RUBCN, RUFY1, RUFY3, RUNDC1, RUNDC3A, RUNDC3B, RUNX1, RUNX3, RUSC1, RWDD1, RWDD2A, RYK, RYR1, RYR2, S100A10,
S100A11, S100A2, S100A4, S100PBP, S1PR2, S1PR5, SACK1B, SACK1E, SACK1F, SACK1G, SACM1L, SACS, SAFB, SAG, SAMD10, SAMD11, SAMD14, SAMD4A, SAMD4B, SAMD8, SAMM50, SANBR, SAP130, SAP30BP, SARDH,
SART1, SASH1, SASS6, SATB1, SAV1, SBF1, SBNO2, SBSPON, SCAF1, SCAF4, SCAF8, SCAI, SCAMP3, SCAMP4, SCAMP5, SCARB1, SCARB2, SCARF1, SCARF2, SCD, SCFD1, SCGB3A1, SCLY, SCMH1, SCN3B,
SCNM1, SCNN1A, SCNN1D, SCPEP1, SCRIB, SCRN2, SCTR, SCUBE1, SCUBE3, SCX, SCYL1, SCYL2, SDC1, SDC3, SDF2, SDF4, SDHA, SDHB, SDHC, SDK2, SDSL, SEC11A, SEC13, SEC14L1, SEC14L2,
SEC16A, SEC22B, SEC23A, SEC23IP, SEC24B, SEC31A, SEC61B, SECTM1, SEL1L, SELE, SELENBP1, SELENOM, SELENON, SELENOO, SELENOW, SEMA3B, SEMA3F, SEMA4A, SEMA4B, SEMA4C, SEMA5B, SEMA6C, SEMA7A, SENP3, SENP6,
SENP8, SEPHS1, SEPTIN1, SEPTIN10, SEPTIN11, SEPTIN2, SEPTIN3, SEPTIN4, SEPTIN5, SEPTIN8, SEPTIN9, SERBP1, SERHL2, SERINC5, SERPINA3, SERPINB6, SERPIND1, SERPINF1, SERPINF2, SESN1, SET, SETD1A, SETD5, SETD6, SETD9,
SETDB1, SETX, SEZ6L2, SF1, SF3A1, SF3A2, SF3A3, SF3B1, SF3B2, SF3B3, SFI1, SFMBT1, SFPQ, SFR1, SFRP5, SFSWAP, SFT2D3, SFTA3, SFTPC, SFXN1, SFXN4, SFXN5, SGCA, SGIP1, SGK1,
SGMS1, SGMS2, SGO2, SGPP1, SGSH, SGSM1, SGSM2, SGSM3, SGTA, SGTB, SH2B1, SH2B3, SH2D3A, SH2D3C, SH2D4B, SH2D5, SH3BGR, SH3BP1, SH3BP2, SH3BP5, SH3D19, SH3GL1, SH3GL3, SH3GLB2, SH3PXD2A,
SH3RF1, SH3RF3, SH3TC1, SH3YL1, SHANK3, SHARPIN, SHB, SHC1, SHC2, SHD, SHE, SHF, SHFL, SHH, SHISA4, SHISA5, SHISA8, SHKBP1, SHMT1, SHPK, SHPRH, SHQ1, SHROOM1, SHROOM2, SIAH1,
SIDT2, SIGIRR, SIK2, SIL1, SIM2, SIN3A, SIN3B, SINHCAF, SIPA1, SIPA1L1, SIPA1L3, SIRAL1, SIRAL2, SIRT1, SIRT2, SIRT7, SIVA1, SKI, SKIC3, SLC10A3, SLC11A2, SLC12A4, SLC12A5, SLC12A7, SLC12A8,
SLC13A3, SLC15A1, SLC15A3, SLC15A4, SLC16A1, SLC16A10, SLC16A13, SLC16A2, SLC16A3, SLC16A5, SLC16A6, SLC16A8, SLC16A9, SLC18A2, SLC18B1, SLC19A1, SLC1A4, SLC1A5, SLC20A2, SLC22A11, SLC22A15, SLC22A17, SLC22A23, SLC22A31, SLC22A4,
SLC24A4, SLC25A1, SLC25A11, SLC25A19, SLC25A22, SLC25A23, SLC25A28, SLC25A29, SLC25A3, SLC25A35, SLC25A39, SLC25A44, SLC25A45, SLC25A5, SLC25A6, SLC26A1, SLC26A11, SLC26A5, SLC26A6, SLC27A1, SLC27A3, SLC29A1, SLC29A2, SLC2A1, SLC2A11,
SLC2A3, SLC2A4, SLC2A4RG, SLC2A5, SLC2A8, SLC30A1, SLC30A10, SLC30A2, SLC30A3, SLC30A5, SLC31A2, SLC33A2, SLC35A1, SLC35B4, SLC35D1, SLC35D3, SLC35D4, SLC35E1, SLC35E2B, SLC35E4, SLC35F3, SLC35F6, SLC35G3, SLC37A1, SLC37A3,
SLC38A1, SLC38A10, SLC38A9, SLC39A13, SLC39A4, SLC39A5, SLC39A6, SLC39A7, SLC3A1, SLC3A2, SLC40A1, SLC41A1, SLC41A3, SLC43A1, SLC43A2, SLC44A2, SLC44A3, SLC45A3, SLC45A4, SLC46A1, SLC46A3, SLC47A2, SLC48A1, SLC4A1, SLC4A11,
SLC4A2, SLC4A4, SLC4A5, SLC4A7, SLC50A1, SLC52A1, SLC52A2, SLC5A3, SLC61A1, SLC66A1, SLC66A3, SLC67A1, SLC68A1, SLC6A12, SLC6A7, SLC6A8, SLC6A9, SLC71A3P, SLC75A1, SLC7A2, SLC7A5, SLC7A6, SLC7A7, SLC7A8, SLC8A2,
SLC8B1, SLC9A1, SLC9A2, SLC9A5, SLC9B2, SLCO3A1, SLCO4A1, SLCO4C1, SLF1, SLF2, SLIT1, SLIT2, SLIT3, SLITRK5, SLK, SLMAP, SLX9, SMAD2, SMAD3, SMAD6, SMAD9, SMAGP, SMAP1, SMARCA4, SMARCB1,
SMARCC1, SMARCC2, SMARCD1, SMARCD2, SMARCD3, SMC4, SMC5, SMCHD1, SMG1, SMG6, SMG7, SMG8, SMG9, SMIM1, SMIM10L1, SMIM10L2A, SMIM10L2B, SMIM24, SMIM29, SMIM5, SMKR1, SMO, SMOC2, SMPD3, SMPD4,
SMTN, SMURF1, SMYD4, SMYD5, SNAI3, SNAP29, SNAP47, SNCG, SND1, SNED1, SNF8, SNN, SNORC, SNRNP200, SNRNP27, SNRNP35, SNRNP40, SNRNP70, SNRPA1, SNRPD3, SNRPE, SNRPG, SNTG2, SNU13, SNX16,
SNX17, SNX21, SNX24, SNX3, SNX30, SNX32, SNX4, SNX5, SNX7, SNX8, SNX9, SOAT1, SOBP, SOCS1, SOCS2, SOCS3, SOCS7, SOD1, SOD2, SOHLH2, SON, SORBS1, SORBS3, SORT1, SOS1,
SOS2, SOWAHC, SOWAHD, SOX10, SOX13, SOX18, SOX21, SOX8, SP1, SP2, SP4, SPA17, SPAG1, SPAG7, SPATA12, SPATA20, SPATA21, SPATA22, SPATA2L, SPATA32, SPECC1, SPECC1L, SPEF1, SPEG, SPEN,
SPG11, SPG7, SPHK1, SPIDR, SPINDOC, SPINK4, SPINT2, SPIRE1, SPIRE2, SPMIP4, SPMIP8, SPN, SPNS1, SPNS2, SPNS3, SPOCD1, SPON2, SPOP, SPOPL, SPPL2B, SPPL3, SPRTN, SPRY2, SPRYD3, SPSB3,
SPTAN1, SPTBN1, SPTBN2, SPTBN4, SPTLC2, SQLE, SQSTM1, SRC, SRCAP, SRCIN1, SRD5A1, SREBF1, SREBF2, SREK1, SRGAP1, SRGAP2, SRGN, SRI, SRM, SRMS, SRP54, SRP68, SRP72, SRP9, SRPK2,
SRPK3, SRR, SRRD, SRRM1, SRRM2, SRRM5, SRSF1, SRSF11, SRSF12, SRSF2, SRSF4, SRSF5, SRSF9, SS18, SS18L1, SSB, SSBP3, SSBP4, SSC4D, SSH1, SSH2, SSH3, SSPOP, SSR4, SSU72,
SSX2IP, ST14, ST20, ST3GAL1, ST3GAL4, ST6GALNAC2, ST6GALNAC3, ST6GALNAC6, ST7, ST8SIA6, STAC2, STAG2, STAP2, STAR, STARD10, STARD5, STARD7, STAT2, STAT3, STAT5A, STAT5B, STAT6, STAU1, STC2, STEAP1,
STIMATE, STIMATE-MUSTN1, STK10, STK11, STK25, STK26, STK32C, STK33, STK40, STKLD1, STMN1, STMN3, STMP1, STN1, STOM, STOML1, STON2, STOX1, STPG1, STRADA, STRIP1, STRN4, STT3A, STT3B, STUB1,
STUM, STX10, STX5, STX6, STX8, STXBP5, STXBP6, STYX, SUB1, SUGP2, SULF2, SULT4A1, SULT6B1, SUMF2, SUMO2, SUMO3, SUN1, SUN2, SUPT16H, SUPT20H, SUPT5H, SUPT6H, SURF6, SUSD1, SUSD2,
SUSD3, SUSD5, SUSD6, SVIL, SVOPL, SWAP70, SYAP1, SYCE2, SYCN, SYCP2, SYCP3, SYDE1, SYDE2, SYMPK, SYN3, SYNC, SYNE2, SYNE3, SYNGAP1, SYNGR1, SYNGR2, SYNJ1, SYNJ2, SYNM, SYNPO,
SYNPO2L, SYNRG, SYPL2, SYS1, SYS1-DBNDD2, SYT12, SYT14, SYT17, SYT2, SYT3, SYT5, SYT6, SYT7, SYT9, SYTL1, SYTL2, SYVN1, SZRD1, TAAR2, TAB1, TAB2, TACC1, TACC2, TACC3, TACO1,
TADA2B, TADA3, TAF1, TAF12, TAF15, TAF4, TAF5, TAF5L, TAF6L, TAFAZZIN, TALDO1, TANC1, TANGO2, TANGO6, TAOK1, TAOK2, TAOK3, TAP2, TAPBPL, TAPT1, TARBP1, TARDBP, TARM1, TARS3, TASOR,
TASP1, TATDN2, TATDN3, TAX1BP1, TAX1BP3, TBC1D1, TBC1D10A, TBC1D10B, TBC1D12, TBC1D14, TBC1D16, TBC1D17, TBC1D22A, TBC1D24, TBC1D29P, TBC1D30, TBC1D31, TBC1D4, TBC1D5, TBC1D9, TBC1D9B, TBCB, TBCD, TBCE, TBKBP1,
TBL2, TBL3, TBX1, TBX2, TBX21, TBX3, TBX4, TBX6, TBXA2R, TBXAS1, TBXT, TCAF1, TCEA2, TCEA3, TCEANC2, TCERG1L, TCF19, TCF25, TCF3, TCF7, TCF7L1, TCF7L2, TCIRG1, TCN2, TCP1,
TCP11, TCP11L1, TCP11L2, TCTN2, TCTN3, TDH, TDP1, TDRD10, TDRD12, TDRD6, TDRD9, TECPR1, TECPR2, TECR, TEF, TEKT2, TEKTIP1, TELO2, TEN1, TENT4A, TENT4B, TEP1, TEPSIN, TERB1, TERF1,
TERF2, TERT, TESK2, TESMIN, TET1, TET2, TEX2, TEX264, TEX38, TEX54, TEX56P, TFAM, TFAP2A, TFAP2C, TFAP4, TFDP2, TFEB, TFG, TFIP11, TFPI2, TFRC, TGDS, TGFB1, TGFBR3L, TGIF2,
TGIF2LX, THADA, THAP2, THAP3, THAP4, THEM4, THEM6, THEMIS2, THOC1, THOC3, THOC7, THOP1, THRB, TIA1, TIAL1, TIAM1, TIAM2, TICAM1, TICAM2, TIGD5, TIGD7, TIMELESS, TIMM44, TIMM50, TIMM9,
TIMP3, TIPE2, TIPIN, TIRAP, TJP2, TK2, TKFC, TKT, TLCD1, TLCD3B, TLCD4, TLCD4-RWDD3, TLE1, TLE2, TLE3, TLE4, TLE5, TLE6, TLK2, TLR5, TLX1, TLX3, TM2D1, TM2D3, TM7SF2,
TM9SF3, TM9SF4, TMBIM1, TMBIM6, TMC4, TMC5, TMC6, TMC8, TMCC1, TMCC2, TMCO1, TMCO2, TMCO4, TMCO6, TMED2, TMED6, TMED7, TMEM105, TMEM107, TMEM11, TMEM119, TMEM120A, TMEM120B, TMEM121, TMEM123,
TMEM129, TMEM131, TMEM132A, TMEM132B, TMEM134, TMEM145, TMEM147, TMEM150A, TMEM150C, TMEM158, TMEM164, TMEM165, TMEM170A, TMEM171, TMEM175, TMEM178B, TMEM179, TMEM179B, TMEM18, TMEM183A, TMEM184A, TMEM184B, TMEM187, TMEM191B, TMEM198,
TMEM200B, TMEM201, TMEM203, TMEM210, TMEM214, TMEM221, TMEM222, TMEM229B, TMEM240, TMEM242, TMEM25, TMEM250, TMEM255B, TMEM258, TMEM259, TMEM260, TMEM263, TMEM265, TMEM266, TMEM39B, TMEM40, TMEM42, TMEM50A, TMEM50B, TMEM52,
TMEM54, TMEM59, TMEM59L, TMEM61, TMEM62, TMEM63B, TMEM63C, TMEM64, TMEM65, TMEM68, TMEM70, TMEM74B, TMEM80, TMEM86A, TMEM8B, TMEM91, TMEM92, TMEM94, TMEM95, TMIE, TMIGD2, TMOD4, TMPO, TMPRSS2, TMSB15A,
TMSB15B, TMTC1, TMUB1, TMUB2, TNFAIP2, TNFAIP3, TNFRSF12A, TNFRSF13C, TNFRSF14, TNFRSF18, TNFRSF1A, TNFRSF21, TNFRSF25, TNFRSF6B, TNFRSF8, TNFRSF9, TNFSF12, TNIP2, TNNC2, TNNI2, TNNI3, TNNI3K, TNNT3, TNPO1, TNPO2,
TNRC18, TNRC6A, TNRC6C, TNS2, TOB2, TOLLIP, TOM1, TOM1L1, TOMM20, TOMM22, TONSL, TOP1MT, TOP2A, TOP3A, TOP3B, TOP6BL, TOR1A, TOR1AIP1, TOR2A, TOR3A, TOR4A, TOX, TOX2, TOX4, TP53,
TP53AIP1, TP53I11, TP53I13, TP53I3, TP53INP1, TP53INP2, TP73, TPBGL, TPCN1, TPCN2, TPD52, TPD52L1, TPD52L2, TPGS2, TPI1, TPK1, TPM1, TPM2, TPM3, TPM4, TPMT, TPRG1L, TPRKB, TPRN, TPST1,
TPST2, TPT1, TRA2A, TRABD, TRABD2B, TRADD, TRAF1, TRAF2, TRAF5, TRAF7, TRAIP, TRAJ28, TRAK1, TRAM1, TRAP1, TRAPPC10, TRAPPC12, TRAPPC13, TRAPPC14, TRAPPC3, TRAPPC4, TRAPPC5, TRAPPC6A, TRAPPC8, TRAPPC9,
TRARG1, TRIB1, TRIB3, TRIM11, TRIM16L, TRIM17, TRIM2, TRIM24, TRIM25, TRIM26, TRIM27, TRIM28, TRIM29, TRIM3, TRIM36, TRIM37, TRIM47, TRIM52, TRIM56, TRIM62, TRIM63, TRIM65, TRIM66, TRIM67, TRIM7,
TRIM71, TRIM8, TRIO, TRIP13, TRIP6, TRIQK, TRIR, TRMT1, TRMT10B, TRMT2A, TRMT44, TRMT61B, TRMU, TRNAU1AP, TRNP1, TRPC1, TRPM2, TRPM7, TRPT1, TRPV1, TRPV2, TRPV3, TRPV4, TRRAP, TRUB2,
TSACC, TSC1, TSC2, TSC22D1, TSC22D3, TSC22D4, TSEN2, TSEN34, TSEN54, TSKS, TSKU, TSLIG1, TSLIG3C, TSN, TSPAN1, TSPAN10, TSPAN11, TSPAN12, TSPAN15, TSPAN17, TSPAN31, TSPAN4, TSPAN5, TSPAN6, TSPAN9,
TSPO, TSR1, TSR3, TSSK3, TSSK6, TST, TTC1, TTC12, TTC23, TTC23L, TTC24, TTC28, TTC3, TTC38, TTC39A, TTC39C, TTC4, TTC6, TTC7A, TTC7B, TTC9C, TTLL1, TTLL10, TTLL11, TTLL12,
TTLL3, TTLL4, TTLL6, TTLL7, TTLL8, TTLL9, TTPA, TTPAL, TTYH3, TUBA1A, TUBA1B, TUBA1C, TUBB3, TUBB6, TUBD1, TUBGCP2, TUBGCP6, TULP1, TULP2, TULP3, TULP4, TUNAR, TUSC2, TUSC3, TUT1,
TUT4, TWF2, TXNDC11, TXNDC15, TXNDC17, TXNDC5, TXNRD1, TXNRD2, TYK2, TYMS, TYSND1, TYW1B, TYW3, U2AF2, U2SURP, UAP1, UAP1L1, UBA2, UBAC1, UBALD1, UBALD2, UBAP1L, UBAP2, UBASH3A, UBC,
UBE2C, UBE2D2, UBE2D3, UBE2E1, UBE2F, UBE2F-SCLY, UBE2G1, UBE2G2, UBE2H, UBE2J2, UBE2L3, UBE2M, UBE2O, UBE2R2, UBE2T, UBE2V1, UBE2V2, UBE2Z, UBE3A, UBE3C, UBIAD1, UBL4A, UBN1, UBN2, UBP1,
UBQLN4, UBR4, UBR5, UBR7, UBTF, UBXN11, UBXN2A, UBXN6, UBXN8, UCK1, UCK2, UCKL1, UCN, UCN2, UCP2, UEVLD, UFC1, UFD1, UGCG, UGDH, UGGT1, UGT1A7, UGT1A9, UHRF1, UIMC1,
ULBP1, ULBP3, ULK1, ULK2, ULK3, ULK4, UMODL1, UMPS, UNC119, UNC119B, UNC13B, UNC13D, UNC45A, UNC5A, UNC5B, UNC79, UNC80, UNC93B1, UNK, UPB1, UPF1, UPF3A, UPK3B, UPK3BL1, UQCC3,
UQCR11, UQCRH, UQCRQ, URB1, URB2, URGCP, URGCP-MRPS24, URI1, USB1, USF1, USF2, USH1C, USH1G, USHBP1, USP10, USP19, USP20, USP21, USP24, USP28, USP30, USP32, USP33, USP34, USP36,
USP37, USP39, USP4, USP43, USP46, USP48, USP49, USP5, USP54, USP7, USP8, USP9X, UTF1, UTP14A, UTP18, UTP3, UTP4, UTP6, UTRN, UTS2, UVRAG, UVSSA, VAMP3, VAMP8, VANGL1,
VARS1, VARS2, VASH1, VASH2, VASP, VAT1, VAV2, VAV3, VCF1, VCL, VDAC1, VEGFA, VEGFB, VENTX, VEZT, VGLL4, VHL, VIL1, VMA12, VMAC, VMO1, VMP1, VOPP1, VPS11, VPS13A,
VPS13D, VPS16, VPS26B, VPS26C, VPS28, VPS29, VPS33B, VPS35L, VPS37B, VPS37D, VPS4A, VPS51, VPS53, VPS9D1, VRK1, VRK3, VSIG10, VSIG8, VWA1, VWA5B2, VWA7, VWCE, VWF, WARS1, WASF1,
WASF3, WASHC4, WBP2, WDCP, WDFY1, WDFY3, WDR11, WDR12, WDR13, WDR18, WDR20, WDR24, WDR25, WDR31, WDR35, WDR37, WDR38, WDR43, WDR44, WDR45, WDR45B, WDR55, WDR59, WDR6, WDR70,
WDR73, WDR74, WDR81, WDR82, WDR83, WDR83OS, WDR86, WDR90, WDR91, WDR97, WDSUB1, WDTC1, WEE1, WFDC2, WFIKKN2, WHRN, WIPF1, WIPI2, WIZ, WNK1, WNK2, WNT10A, WNT10B, WNT11, WNT3A,
WNT7B, WNT9A, WRAP53, WRAP73, WRN, WRNIP1, WSB2, WSCD1, WTAP, WTIP, WWC1, WWC2, WWC3, WWP2, XAF1, XBP1, XKR4, XKR8, XKRX, XPA, XPC, XPNPEP1, XPO1, XPO5, XPO6,
XPOT, XRCC1, XRCC3, XRCC6, XRN2, XYLT2, YAF2, YARS1, YBEY, YBX2, YIF1A, YIF1B, YIPF2, YIPF3, YJEFN3, YJU2B, YME1L1, YPEL1, YPEL3, YTHDC1, YTHDC2, YTHDF1, YTHDF2, YWHAG, YWHAH,
YWHAQ, YWHAZ, YY1, YY1AP1, ZAR1L, ZBED1, ZBED4, ZBTB17, ZBTB18, ZBTB2, ZBTB21, ZBTB25, ZBTB33, ZBTB34, ZBTB35, ZBTB37, ZBTB4, ZBTB42, ZBTB44, ZBTB45, ZBTB46, ZBTB47, ZBTB7A, ZBTB7B, ZC3H11A,
ZC3H12A, ZC3H12D, ZC3H14, ZC3H18, ZC3H3, ZC3H4, ZC3H6, ZC3H7A, ZC3HAV1, ZC3HC1, ZCCHC14, ZCCHC2, ZCCHC24, ZCCHC8, ZDHHC14, ZDHHC16, ZDHHC17, ZDHHC19, ZDHHC22, ZDHHC23, ZDHHC24, ZDHHC5, ZDHHC7, ZDHHC8, ZDHHC9,
ZFAND5, ZFC3H1, ZFHX2, ZFHX3, ZFP1, ZFP36L1, ZFP36L2, ZFP41, ZFP62, ZFP64, ZFP90, ZFPM1, ZFTA, ZFTRAF1, ZFYVE21, ZFYVE28, ZFYVE9, ZG16B, ZGPAT, ZHX1, ZHX3, ZIC2, ZKSCAN1, ZKSCAN2, ZMIZ1,
ZMIZ2, ZMPSTE24, ZMYM1, ZMYM2, ZMYM4, ZMYM6, ZMYND10, ZMYND15, ZMYND19, ZMYND8, ZNF10, ZNF101, ZNF107, ZNF114, ZNF12, ZNF140, ZNF142, ZNF143, ZNF146, ZNF148, ZNF160, ZNF180, ZNF181, ZNF200, ZNF207,
ZNF211, ZNF212, ZNF213, ZNF217, ZNF219, ZNF232, ZNF254, ZNF263, ZNF275, ZNF276, ZNF281, ZNF282, ZNF3, ZNF318, ZNF319, ZNF326, ZNF337, ZNF34, ZNF341, ZNF343, ZNF346, ZNF354A, ZNF362, ZNF365, ZNF382,
ZNF384, ZNF385C, ZNF396, ZNF398, ZNF408, ZNF410, ZNF414, ZNF417, ZNF425, ZNF440, ZNF444, ZNF445, ZNF446, ZNF454, ZNF467, ZNF469, ZNF48, ZNF487, ZNF500, ZNF501, ZNF507, ZNF511, ZNF511-PRAP1, ZNF518B, ZNF526,
ZNF551, ZNF554, ZNF574, ZNF581, ZNF587, ZNF592, ZNF598, ZNF624, ZNF628, ZNF638, ZNF639, ZNF653, ZNF664, ZNF668, ZNF687, ZNF688, ZNF689, ZNF692, ZNF696, ZNF697, ZNF7, ZNF70, ZNF700, ZNF703, ZNF704,
ZNF707, ZNF71, ZNF710, ZNF711, ZNF74, ZNF746, ZNF76, ZNF768, ZNF771, ZNF775, ZNF777, ZNF783, ZNF785, ZNF786, ZNF789, ZNF805, ZNF821, ZNF839, ZNF843, ZNF846, ZNF865, ZNF879, ZNF891, ZNHIT2, ZNHIT3,
ZNRF1, ZNRF2, ZNRF3, ZP2, ZPR1, ZRANB3, ZRSR2P1, ZSCAN2, ZSCAN21, ZSWIM4, ZSWIM7, ZSWIM8, ZXDC, ZYG11B, ZYX, ZZEF1, ZZZ3
